# ZNF454 (zinc finger protein 454)

Organism: Homo sapiens
Source: ChEA3 tissue library, lymphatic
Content: genes co-expressed with the factor in samples of this tissue

Co-expressed genes (300):
TRAM1L1, MEIS3P1, SCARB2, CALD1, DNALI1, TEAD1, ZNF728, TTC8, HOXC5, FZD1, HOXC6, BTC, NUDT12, TMEM59L, DYNC2H1, SEMA3C, HOXC9, PFN2, RP11-390G14.1, AADAT, C5orf24, HOXC8, ZFYVE16, ZNF300P1, BEX3,
SLC45A2, TPBG, MARVELD1, MICU3, ARHGAP28, TRPC1, SNAI2, TIMP2, MEIS3P2, ARPIN, KCTD3, GSTA4, EPN2, LIMA1, KANK2, PPP2CB, KIF13A, VCL, CCDC68, OCRL, PRKAA2, ARL1, FKBP10, TWF1, RNF11,
KCNS3, DIRAS3, CLMP, IRX5, ITPRID2, EGFR, RGMB, WLS, LGALSL, PLCB4, LEPROT, POGLUT3, COL5A2, PDLIM5, RP11-834C11.12, OSBPL1A, FERMT2, ARL9, NGRN, GNAI1, COL25A1, BCL2L2, TUSC3, KIRREL1, PARVA,
ALCAM, TCEAL7, C1GALT1C1L, ECM1, CAMSAP2, GALNT5, F3, DZIP1, FKBP14, FN1, HECTD2, EXTL2, EPS8, DDR2, KIF5B, SYDE1, ALDH1L2, COL4A5, LCA5, HOXC13, HTR7, TMEM179, ASPH, TJP1, TCAF1,
COL1A2, AFF4, GUCY1A1, GSTM3, EID1, PCDHB5, SETD7, PCYOX1, NLGN1, SATB2, SGCB, TXNRD3, CDC42BPB, RNF180, PAIP1, PLOD2, DCBLD2, FAM114A1, BNC2, PCDHGA12, NIPAL2, NCKAP1, MPP3, TMED7, OSBPL6,
ZBED8, FNBP1L, ADAMTS12, WNT5A, YAP1, RAB23, RP11-241F15.1, ARF4, ITGB5, USP53, PKD2, FGFR1, S1PR3, FBXO16, DCUN1D4, TRPC4, BCHE, EDNRA, NTSR2, BPNT2, SPRED1, RTN4RL1, SLC10A5, PCDHGA2, TRNP1,
FOXO3, RASAL2, DSG2, TMEM47, RAB11A, WASL, FOXL1, PCDHGC5, STX12, PREPL, IQCK, HRH1, ANKH, CAB39L, MIMS2, GINM1, KITLG, RBFOX2, BMPR2, TWSG1, BMP1, NIBAN2, CD276, PPP1R3C, CALHM5,
DLX1, VAMP3, BACE1, AOX1, GSTT2B, TWIST1, PPP2R3A, CFAP69, OSCP1, CHPT1, LPP, TLR3, FBLIM1, TTLL7, ADGRA3, ITGA3, SH3RF1, ZHX1, PYGO1, ERLIN2, EMC2, CERCAM, LAMC1, TNFRSF19, CH17-472G23.1,
HEXB, PHLDB2, ZMYND11, NFIA, ALX1, REXO2, BMPR1A, SNAP25, VGF, LMAN1, MLF1, LRP11, GPR62, RHBDF1, ERLEC1, CABCOCO1, SHC1, MORF4L2, GULP1, TDRP, CHST3, SNX18P12, FSTL1, ADAM9, PTGFR,
NRSN2, CCDC149, TPM1, ITGA5, TEX2, RCN2, TNFRSF10B, LAPTM4A, S100A13, SMCO3, CTSO, PEG3, RPL24P8, TPD52L1, REEP3, RP11-574M7.1, KIAA1755, SPESP1, CPA4, SLC18A3, PYGB, NMNAT2, PRAC2, DLC1, MRAS,
LRIG3, CRTAP, MT2A, SEPTIN10, EVC, CYP1B1, FKTN, PRR16, PDLIM4, SCOC, MESP2, ARMCX2, MAGED2, PLEKHA4, OLFML3, PALLD, PLAAT1, SPON2, CDKN2B, PDGFC, POPDC1, PCDHGA3, EVA1B, MINDY3, MAP4K3,
LAMP2, DYNLRB2, FHL2, TOM1L2, ALDH9A1, CALU, LLNLR-285B5.1, ELOVL3, MATCAP2, MAOA, CMKLR2, TIMP1, CYBRD1, ZNRF3, LAMA1, SPARC, UCN2, AMOTL2, CAPN2, CKB, BOD1, PARD3B, RP11-241F15.10, CLIC4, IL1RAPL1
